Signature: clear cell kidney cancer
Species: Homo sapiens
Database: PTMsigDB
Category: disease-associated sites curated by PhosphoSitePlus

Proteins with sites that go up (9):
- PTPN6 (protein tyrosine phosphatase non-receptor type 6): Y536 up; PMID 28692056
- P68431: K36-m2 up
- MSH6 (mutS homolog 6): S227 up; PMID 34941572
- SMARCA4 (SWI/SNF related BAF chromatin remodeling complex subunit ATPase 4): S1417 up; PMID 34675941
- SND1 (staphylococcal nuclease and tudor domain containing 1): S426 up; PMID 32645525
- HMGB1 (high mobility group box 1): K112-me up
- OTUB1 (OTU deubiquitinase, ubiquitin aldehyde binding 1): S16 up; PMID 34785775
- STAT3 (signal transducer and activator of transcription 3): T714 up; S727 up; Y705 up; PMID 24615012, 33772065
- PML (PML nuclear body scaffold): S518 up; PMID 25293974

Proteins with sites that go down (2):
- HSF1 (heat shock transcription factor 1): S303 down; PMID 34239690
- P62805: K16-ac down
